Oxidative stress response
Rattus norvegicus, Wikipathways, Enrichment Map gene sets

Identifier: WP173

Genes (21):
Cat, Cyba, Cyp1a1, Fos, Gpx3, Gsr, Gstt2, Hmox1, Junb, Mapk10, Mapk14, Mgst1, Nfix, Nfkb1, Nqo1, Sod1, Sod2, Sod3, Txn2, Txnrd2, Xdh
